microRNA set: TRPC1
Species: Homo sapiens
Database: miEAA, NPInter mature

microRNAs (1):
- hsa-miR-615-3p
